Gene set: Acetaminophen Induced Hepatotoxicity
Species: Homo sapiens
Database: Enrichr library Elsevier Pathway Collection
Set type: genes taking part in a curated pathway
Resource: http://www.transgene.ru/disease-pathways/

Genes (15):
CYP2E1, ATP2B1, BAX, BAK1, CASP3, PARP1, HMGCS2, CYCS, BID, DNASE1L3, AIFM1, ENDOG, CAT, APAF1, CASP9
